Organism: Gallus gallus
Source: miEAA, miRBase Seed family mature

microRNAs (1):
gga-miR-1594

microRNA set: GGUGGGG
